Organism: Mus musculus
Source: miEAA, GO Annotations indirect mature

microRNAs (33):
mmu-miR-1b-5p, mmu-miR-30e-5p, mmu-miR-671-5p, mmu-miR-466o-3p, mmu-miR-706, mmu-miR-466p-3p, mmu-miR-5129-5p, mmu-miR-1194, mmu-miR-467g, mmu-miR-466f-3p, mmu-miR-467f, mmu-miR-1195, mmu-miR-363-5p, mmu-miR-665-3p, mmu-miR-669f-3p, mmu-miR-466a-3p, mmu-miR-703, mmu-miR-3089-5p, mmu-miR-770-3p, mmu-miR-466e-3p, mmu-miR-297b-3p, mmu-miR-466m-3p, mmu-miR-709, mmu-miR-1199-5p, mmu-miR-491-5p,
mmu-miR-466b-3p, mmu-miR-15a-5p, mmu-miR-299a-3p, mmu-miR-466c-3p, mmu-miR-5098, mmu-miR-466d-3p, mmu-miR-876-5p, mmu-miR-298-5p

microRNA set: phosphatidylcholine transporter activity (GO:0008525)
